inflammatory bowel disease 16
Mus musculus, Rat Genome Database disease ontology annotations

An inflammatory bowel disease that has material basis in variation in the chromosome region 9q32.

Identifier: DOID:0110896
Synonyms: IBD16
Parent terms: is a monogenic disease; is a inflammatory bowel disease
Evidence codes: IAGP association of genotype and phenotype

Genes annotated directly (1):
- Tnfsf15 (tumor necrosis factor (ligand) superfamily, member 15): IAGP from MouseDO
